spinal cord thoracic region
Mus musculus, Alliance of Genome Resources curated wild-type expression

Identifier: EMAPA:37050
Parent terms: is a spinal cord region
Aspect: anatomical structure

Genes expressed here (59):
- Calca (calcitonin/calcitonin-related polypeptide, alpha): (TS28, immunohistochemistry) PMID:30208315
- Cdk5 (cyclin dependent kinase 5): (TS22, immunohistochemistry) PMID:17492640; (TS20, immunohistochemistry) PMID:17492640
- Chat (choline O-acetyltransferase): (TS21, immunohistochemistry) PMID:21651972; (TS20, immunohistochemistry) PMID:21651972; 1 more
- Cntn2 (contactin 2): (TS20, immunohistochemistry) PMID:18550718; (TS23, immunohistochemistry) PMID:18550718
- Crabp1 (cellular retinoic acid binding protein I): (TS22, RNA in situ) PMID:10449983
- Creb5 (cAMP responsive element binding protein 5): (TS20, RNA in situ) PMID:27568519
- Cyp26b1 (cytochrome P450, family 26, subfamily b, polypeptide 1): (TS20, RNA in situ) PMID:27568519
- Efnb2 (ephrin B2): (TS20, RNA in situ) PMID:27568519
- Epha3 (Eph receptor A3): (TS20, RNA in situ) PMID:27568519
- Epha5 (Eph receptor A5): (TS20, RNA in situ) PMID:27568519
- Etv1 (ets variant 1): (TS21, RNA in situ) PMID:15869472
- F2r (coagulation factor II thrombin receptor): (TS28, immunohistochemistry) PMID:10952021; (TS28, RT-PCR) PMID:10952021
- Foxb1 (forkhead box B1): (TS21, knock-in reporter) PMID:9136764; (TS26, knock-in reporter) PMID:9136764
- Foxp1 (forkhead box P1): (TS20, immunohistochemistry) PMID:27568519
- Gfra1 (glial cell line derived neurotrophic factor family receptor alpha 1): (TS21, RNA in situ) PMID:10864957
- Gfra2 (glial cell line derived neurotrophic factor family receptor alpha 2): (TS21, RNA in situ) PMID:10864957
- Hoxb5 (homeobox B5): (TS23, immunohistochemistry) PMID:8930688; (TS26, immunohistochemistry) PMID:8930688
- Hoxc10 (homeobox C10): (TS20, RNA in situ) PMID:16495162
- Hoxc9 (homeobox C9): (TS20, immunohistochemistry) PMID:27568519
- Isl1 (ISL1 transcription factor, LIM/homeodomain): (TS22, immunohistochemistry) PMID:21651972; (TS20, immunohistochemistry) PMID:27568519; 3 more
- Isl2 (insulin related protein 2 (islet 2)): (TS20, immunohistochemistry) PMID:27568519; (TS21, immunohistochemistry) PMID:9865699; 1 more
- Kirrel1 (kirre like nephrin family adhesion molecule 1): (TS22, RNA in situ) PMID:39049046
- L1cam (L1 cell adhesion molecule): (TS20, immunohistochemistry) PMID:18550718
- Lhx3 (LIM homeobox protein 3): (TS21, immunohistochemistry) PMID:9865699; (TS20, immunohistochemistry) PMID:27568519
- Lhx4 (LIM homeobox protein 4): (TS21, RNA in situ) PMID:15869472; (TS21, immunohistochemistry) PMID:9865699
- Lypd1 (Ly6/Plaur domain containing 1): (TS20, RNA in situ) PMID:16236524
- Mecom (MDS1 and EVI1 complex locus): (TS20, immunohistochemistry) PMID:27568519
- Mnx1 (motor neuron and pancreas homeobox 1): (TS20, immunohistochemistry) PMID:27568519
- Mrgprd (MAS-related GPR, member D): (TS28, knock-in reporter) PMID:17553423
- Nkx6-1 (NK6 homeobox 1): (TS20, immunohistochemistry) PMID:27568519
- Nos1 (nitric oxide synthase 1, neuronal): (TS20, immunohistochemistry) PMID:27568519
- Nrp1 (neuropilin 1): (TS21, RNA in situ) PMID:15869472
- Nrp2 (neuropilin 2): (TS21, RNA in situ) PMID:15869472
- Ntrk1 (neurotrophic tyrosine kinase, receptor, type 1): (TS28, immunohistochemistry) PMID:30208315; (TS20, immunohistochemistry) PMID:18550718
- Olig2 (oligodendrocyte transcription factor 2): (TS20, immunohistochemistry) PMID:27568519
- Pax6 (paired box 6): (TS20, immunohistochemistry) PMID:27568519
- Pbx1 (pre B cell leukemia homeobox 1): (TS20, immunohistochemistry) PMID:27568519
- Pbx3 (pre B cell leukemia homeobox 3): (TS20, immunohistochemistry) PMID:27568519
- Plxna1 (plexin A1): (TS21, RNA in situ) PMID:15869472
- Plxna3 (plexin A3): (TS21, RNA in situ) PMID:15869472
- Plxna4 (plexin A4): (TS21, RNA in situ) PMID:15869472
- Ret (ret proto-oncogene): (TS21, RNA in situ) PMID:10864957; (TS28, immunohistochemistry) PMID:30208315
- Robo3 (roundabout guidance receptor 3): (TS20, immunohistochemistry) PMID:28780049
- Sema3a (sema domain, immunoglobulin domain (Ig), short basic domain, secreted, (semaphorin) 3A): (TS23, RNA in situ) PMID:8812066; (TS21, RNA in situ) PMID:15869472; 1 more
- Sema3c (sema domain, immunoglobulin domain (Ig), short basic domain, secreted, (semaphorin) 3C): (TS23, RNA in situ) PMID:8812066; (TS21, RNA in situ) PMID:15869472
- Sema3d (sema domain, immunoglobulin domain (Ig), short basic domain, secreted, (semaphorin) 3D): (TS21, RNA in situ) PMID:15869472
- Sema3f (sema domain, immunoglobulin domain (Ig), short basic domain, secreted, (semaphorin) 3F): (TS22, RNA in situ) PMID:9875739
- Sema4a (sema domain, immunoglobulin domain (Ig), transmembrane domain (TM) and short cytoplasmic domain, (semaphorin) 4A): (TS23, RNA in situ) PMID:8812066
- Sema4b (sema domain, immunoglobulin domain (Ig), transmembrane domain (TM) and short cytoplasmic domain, (semaphorin) 4B): (TS21, RNA in situ) PMID:15869472; (TS23, RNA in situ) PMID:8812066
- Sema4d (sema domain, immunoglobulin domain (Ig), transmembrane domain (TM) and short cytoplasmic domain, (semaphorin) 4D): (TS21, RNA in situ) PMID:15869472
- Sema4f (sema domain, immunoglobulin domain (Ig), TM domain, and short cytoplasmic domain): (TS21, RNA in situ) PMID:15869472
- Sema6a (sema domain, transmembrane domain (TM), and cytoplasmic domain, (semaphorin) 6A): (TS21, RNA in situ) PMID:15869472
- Sema6c (sema domain, transmembrane domain (TM), and cytoplasmic domain, (semaphorin) 6C): (TS21, RNA in situ) PMID:15869472
- Sema7a (sema domain, immunoglobulin domain (Ig), and GPI membrane anchor, (semaphorin) 7A): (TS21, RNA in situ) PMID:15869472
- Slc18a3 (solute carrier family 18 (vesicular monoamine), member 3): (TS23, RNA in situ) PMID:11156606; (TS26, RNA in situ) PMID:11156606; 1 more
- Smad1 (SMAD family member 1): (TS20, immunohistochemistry) PMID:27568519
- Smad5 (SMAD family member 5): (TS20, immunohistochemistry) PMID:27568519
- Smad9 (SMAD family member 9): (TS20, immunohistochemistry) PMID:27568519
- Tafa1 (TAFA chemokine like family member 1): (TS28, knock-in reporter) PMID:32123192
